Organism: Rattus norvegicus
Source: Alliance of Genome Resources disease annotations
Evidence codes: IEA electronic annotation

Associated genes (1):
- Epm2a (EPM2A glucan phosphatase, laforin): implicated via orthology, IEA based on EPM2A (Hsa)

Disease: Lafora disease 1
A Lafora disease that has material basis in homozygous or compound heterozygous mutation in the EPM2A gene on chromosome 6q24.
Identifier: DOID:0070660
Synonyms: EPM2A; EPM2A-related condition; MELF1; myoclonic epilepsy of Lafora 1; progressive myoclonic epilepsy 2A
Parent terms: is a Lafora disease
